Set: positive regulation of transcription from RNA polymerase II promoter in response to increased salt (GO:0061404)
Species: Caenorhabditis elegans
Database: WormEnrichr library Coexpression Predicted GO Biological Process 2018
Set type: genes predicted for the term from their co-expression with genes already linked to it

Genes (200):
apc-17, npp-21, him-4, F46F11.1, ubr-5, gap-3, fln-1, lpd-3, npp-3, Y59C2A.2, rha-2, ego-2, depd-5, egl-45, F55F10.1, set-16, frm-1, Y56A3A.2, sqv-6, trpp-8, epi-1, dig-1, zyg-9, sos-1, sma-9,
sec-16A.1, ears-1, set-26, tbc-17, cbp-1, npp-6, toe-1, cogc-1, spc-1, nsun-2, rpm-1, dhhc-8, taf-6.2, atm-1, lrp-1, dys-1, lam-2, phka-1, nol-6, agef-1, ama-1, snrp-200, lrk-1, rde-12, let-711,
sqd-1, mig-6, phkb-1, wars-1, unc-89, gcn-1, lin-38, znfx-1, laf-1, mca-3, hmr-1, ubr-1, smg-1, scc-2, sup-37, wve-1, unc-34, tat-3, pigw-1, phm-2, eel-1, zfp-1, sec-16A.2, anc-1, pole-1,
afd-1, vab-10, tra-1, top-3B, xrn-1, gon-1, pod-2, vps-50, xpd-1, vps-18, smgl-1, unc-68, gck-4, R06F6.8, pezo-1, sel-2, trr-1, atg-9, pifk-1A, sfa-1, epg-5, pac-1, sdc-3, Y54E10A.11, mac-1,
pqn-80, mel-28, tat-5, tank-1, agl-1, par-4, lrp-2, let-805, vps-11, tub-2, daf-2, vars-1, ttc-7, copa-1, unc-22, blmp-1, Y61A9LA.10, hgap-2, gon-2, alkb-8, zoo-1, arid-1, lin-59, atx-2, let-363,
pad-1, hecd-1, F10G7.10, mrck-1, cpsf-1, emb-9, rga-4, ten-1, srpa-72, unc-116, vps-15, epg-3, uso-1, cand-1, let-526, unc-16, ints-1, sumv-2, Y92H12BL.1, scc-3, sma-1, lem-2, prp-8, hpo-29, let-765,
hpo-11, tbc-14, smg-2, unc-52, rrf-3, unc-33, tol-1, Y54E2A.4, rbc-1, unc-73, lin-13, zyg-8, K02F3.2, chc-1, snf-6, jac-1, rsks-1, daf-8, ssl-1, cls-2, osm-3, Y45F10D.7, W07E11.1, ced-1, psme-4,
nhl-2, rle-1, tftc-1, dhc-1, cmtr-1, copb-2, rin-1, unc-44, sax-7, rme-8, iars-1, par-1, gbf-1, vps-13D, lin-36, unc-82, eat-17, sam-10, plx-1, unc-70, tsg-101, atl-1, lars-1, tln-1, sca-1
